Organism: Mus musculus
Source: Gene Ontology annotations
Aspect: molecular function
Evidence codes: IEA electronic annotation; ISO sequence orthology; ISS sequence or structural similarity

Genes annotated directly (2):
- Usp50: enables, IEA; ISO (has input UniProtKB:Q9ULZ3) PMID:28094437
- Zup1: enables, IEA

Shown not to apply (1):
- Otulinl (OTU deubiquitinase with linear linkage specificity like): enables, ISS

Further genes annotated to more specific terms (111):
- Atxn3 (ataxin 3)
- Bap1 (Brca1 associated protein 1)
- Brcc3 (BRCA1/BRCA2-containing complex, subunit 3)
- Brcc3dc (BRCA1/BRCA2-containing complex, subunit 3, domain containing)
- Cep63 (centrosomal protein 63)
- Cops5 (COP9 signalosome subunit 5)
- Cyld (CYLD lysine 63 deubiquitinase)
- Desi1 (desumoylating isopeptidase 1)
- Desi2 (desumoylating isopeptidase 2)
- Eif3f (eukaryotic translation initiation factor 3, subunit F)
- Eif3h (eukaryotic translation initiation factor 3, subunit H)
- Hint1 (histidine triad nucleotide binding protein 1)
- Josd1 (Josephin domain containing 1)
- Josd2 (Josephin domain containing 2)
- Mindy1 (MINDY lysine 48 deubiquitinase 1)
- Mindy2 (MINDY lysine 48 deubiquitinase 2)
- Mindy3 (MINDY lysine 48 deubiquitinase 3)
- Mindy4 (MINDY lysine 48 deubiquitinase 4)
- Mpnd (MPN domain containing)
- Mysm1 (myb-like, SWIRM and MPN domains 1)
- Otub1 (OTU domain, ubiquitin aldehyde binding 1)
- Otub2 (OTU domain, ubiquitin aldehyde binding 2)
- Otud1 (OTU domain containing 1)
- Otud3 (OTU domain containing 3)
- Otud4 (OTU domain containing 4)
- Otud5 (OTU domain containing 5)
- Otud6a (OTU domain containing 6A)
- Otud6b (OTU domain containing 6B)
- Otud7a (OTU domain containing 7A)
- Otud7b (OTU domain containing 7B)
- Otulin (OTU deubiquitinase with linear linkage specificity)
- Psmd14 (proteasome (prosome, macropain) 26S subunit, non-ATPase, 14)
- Semp2l1
- Semp2l2a
- Semp2l2b
- Senp1
- Senp2
- Senp3
- Senp5
- Senp6
- Senp7
- Senp8
- Stambp (STAM binding protein)
- Stambpl1 (STAM binding protein like 1)
- Tank (TRAF family member-associated Nf-kappa B activator)
- Tnfaip3 (tumor necrosis factor, alpha-induced protein 3)
- Uchl1 (ubiquitin carboxy-terminal hydrolase L1)
- Uchl3 (ubiquitin carboxyl-terminal esterase L3 (ubiquitin thiolesterase))
- Uchl4 (ubiquitin carboxyl-terminal esterase L4)
- Uchl5 (ubiquitin carboxyl-terminal esterase L5)
- Ufsp1
- Ufsp2
- Usp1
- Usp10
- Usp11
- Usp12
- Usp13
- Usp14
- Usp15
- Usp16
- Usp17la
- Usp17lb
- Usp17lc
- Usp17ld
- Usp17le
- Usp18
- Usp19
- Usp2
- Usp20
- Usp21
- Usp22
- Usp24
- Usp25
- Usp26
- Usp27x
- Usp28
- Usp29
- Usp3
- Usp30
- Usp31
- Usp32
- Usp33
- Usp34
- Usp35
- Usp36
- Usp37
- Usp38
- Usp39
- Usp4
- Usp40
- Usp42
- Usp43
- Usp44
- Usp45 (ubiquitin specific petidase 45)
- Usp46
- Usp47
- Usp48
- Usp49
- Usp5
- Usp51 (ubiquitin specific protease 51)
- Usp53
- Usp54
- Usp7
- Usp8
- Usp9x
- Usp9y
- Uspl1
- Vcpip1 (valosin containing protein (p97)/p47 complex interacting protein 1)
- Yod1 (YOD1 deubiquitinase)
- Zc3h12a (zinc finger CCCH type containing 12A)
- Zranb1 (zinc finger, RAN-binding domain containing 1)

GO term: ubiquitin-like protein peptidase activity
An isopeptidase activity that cleaves ubiquitin or ubiquitin-like proteins (ULP; e.g. ATG8, ISG15, NEDD8, SUMO) from target proteins.
Identifier: GO:0019783
Synonyms: small conjugating protein-specific isopeptidase activity; small conjugating protein-specific protease activity; ubiquitin-like hydrolase activity; ubiquitin-like protein-specific isopeptidase activity; ubiquitin-like protein-specific protease activity; ubiquitinyl-like hydrolase activity
Parent terms: is a peptidase activity
Child terms with annotated genes: deSUMOylase activity (10); deNEDDylase activity (6); ISG15-specific peptidase activity (1); ubiquitin-like protein-specific endopeptidase activity (5); deUFMylase activity (2); deubiquitinase activity (99)
